Set: MP:0004357 long tibia
Species: Mus musculus
Database: Enrichr library MGI Mammalian Phenotype 2017
Set type: genes associated with a phenotype

Genes (15):
Agl, Bmp5, Drg2, Fgf21, Fgfr3, Hhipl1, Limk2, Lta, Pth1r, Scarf2, Skida1, Slc40a1, Socs2, Tnf, Zhx3
